ILEUM (BULK)
Homo sapiens, Enrichr library ARCHS4 Tissues

Set type: genes most highly and specifically expressed in a cell line or tissue across uniformly processed public RNA-seq samples
Resource: http://amp.pharm.mssm.edu/archs4

Genes (2316):
SOSTDC1, VWF, DUOX2, OTULINL, ARHGAP42, HAPLN4, IGKV1-33, IYD, SLC25A47, CLC, B3GNT8, AQP11, STBD1, TEAD3, CPA6, LILRP2, EDIL3, IGKV2-18, PEPD, SULT1A4, CTDSP1, CCR6, TPSB2, KRTCAP3, HLA-DRB3,
KCNE3, SERPINA9, IGHV2-26, TMEM61, CDK18, PLA2G4F, CDH5, CA12, C1QB, CDH17, IGHV3-35, RAI2, CXCL14, GALNT5, NCR2, SLC25A10, SCIN, GP2, GIMAP5, EFNA4, IGHV4-59, APLNR, SLC16A5, WNT11, TLR3,
IGLV2-33, GNA11, CANT1, VILL, PI3, FHL5, DENND1C, POU2AF3, YAP1, MALL, RAVER2, MYRF, CNNM4, RNF183, ATOH1, MOB3B, WDFY4, BTK, SLC30A10, CD72, BTNL3, PCOLCE, CD247, IGHD, IGKV1-37,
MRAP2, RTKN, IL34, LPAR5, BHLHA15, CREB3L1, HSD3B7, ISLR, EFNB1, MLPH, CAPN15, TDP2, IGKV1D-8, IGHV3-60, BCAR1, MMP11, MTUS1, TSPO2, GIMAP1-GIMAP5, TDRD10, MS4A6A, PID1, RHOBTB2, APOL1, MEOX1,
IDUA, MBD6, CYP2B6, SLC2A2, PHGR1, IGHV7-81, DEPDC7, IL18RAP, C3orf85, CLCA2, BTC, EFEMP1, TRIM10, FBXL6, NCF1, IGKV1D-43, KRT8P37, IL18, KRT8P21, AKR1C3, TLX1, GJA4, S100P, LRRC45, HOXA4,
F12, SAA1, PLA2G12B, EXOC3L4, SLC5A4, FRMD3, IGKV1D-27, CCR9, GBA3, FGL2, LGALS9, PPP1R14D, MYL9, SPSB1, ZNF511-PRAP1, GALNT3, DEFB1, ALDH3A1, OVOL2, KRT8P50, LEAP2, IGHA1, SLC12A7, NXF3, MROH6,
MROH3P, CD40, UGT2B7, SACK1H, CELP, IGHV3-53, SDSL, IGHV3-41, SUSD2, NR5A2, IRF6, CP, SLC22A4, CRIP1, KAZALD1, LGR5, CARMIL2, SMPD3, ADH1C, ACTG1P22, CEBPA, RAPGEFL1, ACTG2, HPGDS, IGHV4-61,
OSR2, SAP30L, EPAS1, IGKV1-27, MYRIP, CYS1, FCER2, LCNL1, IL1R1, CAPN8, SH2D7, COL23A1, HOOK1, IGKV3-11, TM4SF20, SH3BP1, LAMA3, GNA14, ANPEP, PLEKHH1, PLA2G2D, NR1H4, MBOAT1, PCDH18, IGHV3-15,
ARHGEF5, SUSD3, TNFRSF18, MST1R, AOC1, CD5, CPNE5, FCGR3B, IGKV1OR22-1, SP6, EDN2, IGKV1-6, COL6A2, EFNB2, SCARA3, ADH1A, TP53I3, TRDC, P2RY2, LAMC2, KCNS3, UGT8, ADGRG3, IGFBP4, IGHV3-71,
IGHV4-31, FABP6, IGLV8-61, IGHV3-13, MUC12, PIGZ, SQOR, CCL20, CCL18, DCN, TIFAB, SOWAHA, IGHV1-67, ARHGEF35, IGKV1-12, HOXA6, SMIM24, ATP8B1, PCSK1, IGHV3-52, RRAS, ETV7, CAPN9, SLC51B, C1QA,
SLAMF8, TRIM47, MMRN1, PRSS12, COL1A1, ARHGEF34P, ZNF524, EGFLAM, PIK3R6, KCNK5, MS4A10, GMIP, SPON1, SLC15A1, MYO1D, MARVELD3, GCSAM, CALML4, ITPKA, IGKV2D-30, CTSE, OSBPL7, NBPF6, IGKV1D-42, TNFSF11,
IGHV4-4, CLDN3, ZNF865, CCR1, TAS1R3, ZNF219, IGLV7-43, BCL2L14, CXCL9, SCN4B, COL5A2, KIFC2, FAM177B, IGHV7-27, RAB40C, TFF1, IGLC2, CYP2C18, HRCT1, UNC93A, ERBB2, IGKV1OR2-9, MPZL2, PLCB3, AGFG2,
SMIM22, TCF21, SLC3A1, IGLC5, CHGA, MMP9, ACKR4, INPP5J, TM4SF5, GALNT12, CRAT, IGLV2-28, PPP1R12C, HOXD4, KHK, EPS8L1, ADAM15, MMP15, XK, PTPRH, C1QL1, JAG2, PPARGC1A, HNF1B, MMP10,
MLXIPL, HOXB4, STPG3, NR2F6, HPSE2, COL22A1, LFNG, CD1E, HOXA7, ABCG5, FHIP1B, IGLV2-5, SLC6A19, PNLIPRP2, GJB3, TDO2, CD7, NT5DC4, TRPC7, CISD3, FOXF1, PTGDR, SERPINA3, PRR15, RHOU,
CD300LF, RASIP1, PXDC1, MAST2, IGHV3-74, IGKV6-21, HOXC8, ABHD14B, CCL24, KIR2DL4, CD22, MNMIP1, GBP5, PPFIBP2, HMOX1, POU2AF1, MADCAM1, CTLA4, CYP4F12, AKR1B10, BTLA, MFSD2A, GLRA4, KRT8P1, KLHL14,
COL12A1, HSD3B2, NGEF, MMP28, NHERF2, IGHV3-22, EDNRB, IL1RN, CD274, ELF3, AGMO, ZNF358, CBR1, TMEM139, EFNA2, LMOD1, SOX18, PNPLA7, GPX2, STXBP6, PDCD1, AQP3, CIB2, ESPNL, CYP3A7,
SLC6A14, GIMAP7, GJB1, PRRG2, EPHB3, MRGPRF, MUC2, GBP1, NECTIN2, ALOX5, CASP7, SLC10A2, FDCSP, ISOC2, MYO1C, PDZK1, MYO7B, RAD17P1, CARD16, HOXB6, GJB4, P2RY6, IGKV3D-20, COL4A2, OR2I1,
CMA1, DTX1, TMEM51, IGLV2-34, CD177, KISS1, NPY4R, ITGA6, TMCC3, SLC22A5, IGKV1D-16, FPR3, TMEM100, SBNO2, KCNJ13, ICOS, TBX2, GCNT3, VPREB3, RAB25, C8G, UBASH3A, REM1, DSG4, EPHA3,
CD163L1, MGAM2, BMF, CD209, TRPM6, TMEM236, MGAT4B, EPS8L2, EPCAM, SAMD11, NBL1, EFHD2, MNX1, PI15, GLP2R, ADAMTS7, HEPACAM2, APOE, ROR2, IGLV9-49, LAD1, IGLV5-48, SOWAHB, AQP12B, SERINC2,
NXPE2, IGKV1D-35, TMEM54, MS4A18, SEMA4B, PDLIM1, BMP3, TMC5, HOXD1, LDHAP7, CPS1, PLEKHS1, KCNQ1, CTAGE4, HOXA10, CD14, MFSD6L, MT1H, C2, IGKV3OR2-268, MS4A1, RPS6KA4, IL24, RTP4, STX19,
NAPRT, LGR4, OAS1, KRT8P14, SMIM31, EPHA2, DLL1, UGT1A10, SLC24A3, ROBO4, CTSG, ACTA2, SPARCL1, SMOC2, LURAP1L, BMP2, UGT1A8, CYP2J2, DLL4, MAF, MALRD1, CYP27A1, IGHV3-66, RNPEPL1, CXCL11,
AP1M2, FCRL1, ALDH1A3, CORO1A, HLA-F, IGLC6, ERN2, KDELR3, ANO7, CAMK2N1, ENTPD8, SLC49A3, IGHV2-5, CFD, TMEM171, SECTM1, TJP3, ENTPD5, HOXC9, CXCL6, IRF7, HAPLN1, REG4, NDRG1, C3AR1,
HDC, CTSO, ESRP1, NEO1, ZG16B, PMP22, GUCY2GP, SGSM3, CCL15-CCL14, VIPR1, FABP2, SELENBP1, NAGS, MMP3, TRIM40, TSPAN15, ITPR3, MAPK13, KDR, TRBC1, TNS2, RPP25, TAX1BP3, IGHV1-3, SERPINF2,
SH3D19, CXCR5, F11, HCAR2, INO80E, DEFA5, IGLVI-56, PROB1, NUDT8, TTC39A, IGSF9, BAK1, CYBB, SLC45A3, PFKFB4, AP1S1, IGKV2D-24, XCL2, LRP4, TST, MKRN2OS, IGFBP3, MAOA, CRACR2B, ARSLP1,
KRT8P17, IGHV3-7, CDC42EP4, SIGLEC1, PGAP3, AMPD1, SH3RF2, RSPO1, PCDH20, ELF4, KRT19P1, RAP1GAP, TM4SF4, SCAMP5, IL17RC, PARP10, ALKAL2, IHH, FOLH1B, CDC42EP5, KRT8P5, MLN, TAP1, SLC6A7, MEP1A,
LIMS2, RASSF6, MEF2B, TBX3, TFEC, LYPD8, ARHGEF10L, ELAPOR1, CXCL13, MELTF, ANXA4, SLC27A4, DGAT1, TNFRSF4, IGLV2-18, CETP, TYRP1, BMP4, GPR35, TENT5C, CTSZ, GALNTL6, HOXA9, HYI, SDCBP2,
SHISA8, ADAT3, VCAM1, METRNL, SOWAHD, COL6A1, RFLNA, WNK2, ABI3, GGTA1P, IGHV3-73, IGLV1-44, PRSS36, NT5E, TGFBI, PRELID1P1, UBD, STAP1, DTX4, HSD17B2, VSIG4, ADAMDEC1, LIF, SACK1E, KBTBD11,
COL15A1, SYT8, CA7, SLCO2A1, SPINT1, MTMR11, RHOC, ECM2, TC2N, ADGRF5, IL13RA1, PRR22, TFF3, CEACAM7, SLC15A3, LCN6, CDKN1A, POSTN, SELP, SIX5, ST6GALNAC1, EMILIN3, BLNK, NKD2, FERMT1,
CLIC6, ITLN1, THEM6, TAC1, SELE, CCM2L, ACSL5, PRLR, PDK4, ADGRA2, SLC6A20, KRT8P23, SLC1A7, SLC13A1, CCDC68, GALNT4, SLC7A7, PRSS3, SPR, ADAMTS14, PKP3, ACSS2, KRT8P10, CES3, GATM,
ASCL2, MT1M, LGALS9C, GPR39, FOLR2, LY86, GAS2L1, JUP, FNDC1, EPS8L3, MICALL2, RAB15, HAAO, TLDC2, NRTN, UCN3, LRATD1, IGLV2-23, ABHD17C, GGT4P, P2RY4, ADTRP, IGKV1D-33, MYH11, OR7E47P,
PROM1, NID1, AADAC, CHAD, IL22RA1, UBALD2, SNX7, IGLV1-51, UNC5CL, EPPK1, KLF4, IL17RE, TINAGL1, FCGR3A, GGT2P, CYP26B1, A2M, SH2B2, TEPSIN, PHYHIPL, C2CD4B, CHI3L2, DDX60, ALDH1A1, INF2,
RAMP1, EMID1, GNG12, COL3A1, MPND, TMEM45B, KRT9, ETS2, CA3, IGLV3-1, TRBC2, PRAP1, GRAMD1C, AQP1, IGLV3-16, CRYL1, IGKV4-1, PNPLA2, SLX1B, APOC4-APOC2, SYNDIG1, CRABP1, CYP4F2, LMNTD2, FGFR4,
COBL, HCG4P7, OAF, ZNF488, PLB1, SLC35G1, PRAMENP, CHRM4, SSTR1, CHMP4C, IL26, SLC23A1, HOXA1, MUC5B, TNFSF13, MXRA8, MTCO1P22, ADIRF, MYRFL, ADRA2A, CDS1, KLRB1, ESPN, DAB1, CYGB,
LPAR1, KDM8, IGKV1D-17, C7, KRT8P18, SPI1, MEP1B, SLC25A47P1, SLAMF7, CR2, SCNN1A, STARD10, IGHV3-25, SLC27A2, EMILIN1, PGLYRP4, SSTR5, MYO1A, FOXL1, P2RX1, NAALADL1, ASS1P10, F2RL1, TMEM82, LHX6,
PNOC, SLC37A4, RGS5, SLC9A1, AFAP1L2, GRAMD4, IGHV3-16, NEURL1, KIAA2013, NAPSB, CCL23, IGKV1-5, NCF1B, NOSTRIN, MOGAT2, SLC17A8, ENPEP, RXFP4, NR3C2, PCYT2, SAP25, OXER1, KRT8P41, IL4R, TPT1P11,
GSTA1, UGT1A6, TLR8, MYO5B, YBX2, CCL19, ULK3, CHDH, SYNPO, APOBEC1, UGT1A4, ITGB7, HOXD8, INO80B-WBP1, OTC, CACNA1H, SLC34A3, SLC67A1-AS, CD1B, SLCO2B1, HNF1A, GLTPD2, TMEM37, HOXB8, HCG4P11,
TRIM3, BCL2L15, CTNNA1P1, BGN, MOCS1, BTNL8, REG1B, MXD1, IGHV3-49, OVOL1, DLG3, TMEM102, TNFRSF17, SHD, HNF4A, IGKC, CARD11, DRGX, OR2S1P, CSF2RB, GABRA2, SHISA3, IGHG3, LCN10, HSD3BP2,
APOC3, MGAT4A, GSDMD, ADCK5, ASL, MTND4P19, ZNF784, CEACAM20, HOXB5, IGHV1-45, MT1G, CLDN8, EPHB2, NUDT18, MINK1, ATP2A3, CEBPE, TCP10L2, FBRS, HLA-DRB6, FMOD, RPL37P3, BCL2L10, GFER, IGLL5,
KRT8P7, TRANK1, GK, KLF5, DIP2C-AS1, SHC2, XCR1, B3GALT4, PPP1R16B, POLRMTP1, ACVRL1, GOLT1A, OLFM4, NPY6RP, IGHV3-79, CCR7, TAGLN, BORCS6, NNMT, LAG3, LGALS9B, FAM20C, HTR3C, ARHGAP4, PTPRCAP,
SLC30A1, LRRC1, STARD5, SLC28A3, GAREM1, COL14A1, HSPG2, TNXB, ZAP70, TM4SF18, BANK1, PXMP2, APOBR, KCNJ10, IGHV1-24, KRTAP5-2, CHCHD10, SOD3, BLK, TMEM253, NOXA1, S100A11P1, HCK, CTSS, DUOXA2,
CTSH, TNFSF10, GMDS, HDHD3, RNF186, CLEC4F, FRAT2, GABRE, LIMA1, FBLIM1, MMEL1, CD4, C3, AKR1B10P1, CCL13, WDR81, BTN3A3, IDO1, HSD3B1, TMIGD1, LDHAP3, TTC38, UBA7, FCGRT, IGKV1D-37,
GGN, NCF1C, KRT8P36, TBX10, IGHV3-33, MUC4, CCR5, CCL14, SH3BGRL2, RAMP3, LGI4, WNT6, PTGFR, SIGIRR, DPP4, RILP, TM4SF1, MAS1L, CPTP, COL7A1, IGKV1-39, RAB17, FCRLA, P2RY13, PIGR,
GLI1, ZG16, HLA-DRB5, ALS2CL, SLC40A1, IGKV3-20, TMEM87B, SLC22A23, FZD1, SFRP5, IL17REL, IGHV3-72, CD2, BTNL2, BCL3, IGKV2-4, C4B, NPY4R2, CNGA1, RASSF7, KIAA1217, KCNK1, GSDMB, KRT8P31, TMUB1,
PITX2, CFB, IGHV3-6, OMP, DUSP8, MPEG1, EPB41L4B, CYP2S1, IGHA2, HOXD3, COL5A1, HOXC6, OR51E1, OLFML1, AGXT2, HOXA3, TMEM74B, SERPINA1, CYP2C9, RSPO2, TDRD7, CD79A, FGFR3, IGHV4-55, PRXL2B,
PLA1A, DENND2D, IFI30, PRODH, HTR3E, C1S, CMTM4, IGLV3-12, CACNA2D4, CIMAP1B, HOXC5, CYP4F25P, MMP23B, RHBDF1, IGHV3-75, SLC5A12, ACY1, ANGPTL1, KRT2, FBXW5, SELENOP, NPNT, DSG2, CXCR6, TMPRSS15,
FMO5, SI, CCDC61, FCRL3, GCNT1, MYOCD, CLEC14A, CD1D, PRSS8, HLA-DRB1, G0S2, DNMBP, CCL17, TSPAN13, TDRD5, CEACAM6, ITGA8, FOLH1, GCG, SRC, GLYCTK, TCIM, ARHGAP27, AHCYL2, ARHGAP30,
SEMA3G, KRT20, RASL12, SLC23A3, CD80, ADH6, CDC42BPG, PBLD, CAPN13, TMEM252, TMEM184A, SLC29A2, SLC38A11, ESRP2, PLPP6, BICDL2, LMTK1, GNAT3, ITM2C, VPS37C, TAC3, PIP5K1B, SEMA3B, MMP14, SEL1L3,
CAPN5, GRTP1, LCN2, HLA-DOA, MYCL, MMP25, DEFA6, PCSK9, CPA2, B4GALNT3, CIDEC, HHLA2, CASP16P, AQP7, CEACAM5, STK24P1, CDC50B, HES6, ADGRG7, IGKV1OR9-1, TEF, COL6A5, MZB1, IGSF23, CLTB,
CMKLR1, ASS1P9, URAD, DOLPP1, REP15, PRSS1, SH3GLB2, ADCY6, ABCC2, LLGL2, SLC39A14, KRT18P65, PITPNM1, CGN, CLEC3B, POF1B, HNF4G, IGLV2-8, KRT8, COL9A2, SEC16B, FOXA1, ELMO3, UNC93B1, CORO1B,
FRZB, GATA6, RIPK3, FXYD3, DAB2IP, ACE, IGLL3P, KL, TMEM92, IGHV3OR16-12, FCGR2B, RBBP8NL, HOXC4, PTK6, GIPC3, PCK1, PPIC, GPR55, PTPRF, VIP, IGKV1OR10-1, SFN, KRT8P9, CHN2, SUCLG2,
TKFC, GPD1L, IGLV1-36, IGLV3-19, GZMA, ABHD6, MMP1, SNRPGP2, TUBAL3, FOXA3, IGHV4-34, CRACDL, KCTD14, IGKV1OR2-11, SLAMF6P1, GUCY2C, IGHV1OR15-4, GPRC5C, SDR16C5, NAGLU, SMARCD2, IGKV1D-13, LRRC26, SEMA4G, GBP2,
COL4A1, TCL1A, CCL21, PDZK1IP1, CIMAP2, ERLN, MAL2, HID1, ENTPD6, ALPI, SHB, VSTM5, KRT8P35, ZBED10P, SCNN1B, PKP2, COL17A1, OAT, MTND4P12, CCDC3, TRIM29, B3GALT5, ENPP7, MUC17, ADH1B,
SNAI2, PLVAP, CLDN23, DDC, A1CF, ID1, SERPINA2, FAM53B, PARP3, RAB27B, IGKV2D-26, EPHA10, REG1A, RAMP2, VWA5A, ANGPTL2, EXOC3L1, IGHV3-63, TM6SF2, TMEM150B, CLDN15, PLA2G2A, TPSG1, ENPP7P11, TMEM176B,
CORO2A, CCR2, PPP1R16A, IGHV1-46, IGLV3-21, LDLRAD2, CLIC5, TMEM26, BATF2, ARHGEF16, PDIA2, SP140, GDPD3, TMEM238L, NEURL3, BTN3A1, ITGB4, RAPGEF3, ENGASE, KLK12, CFH, PLBD1, MTARC2, FLVCR2, HLA-DRA,
ITGB6, EDN3, SLC17A4, TRAC, FER1L6, ARHGEF18, SLC28A2, EEIG1, TIGIT, IFIH1, FGFBP1, GGT1, ASS1, TPRN, PGC, IGKV1D-12, ABCC6P2, GDPD2, IGHV1-69-2, IL2RB, EFCC1, KCNK13, GPRC5A, ENTPD2, CXCR3,
SLC1A1, KRT18, NKX2-3, CD79B, IGHV1OR15-2, SHROOM1, SLC7A4, LGALS2, MUC20P1, NR0B2, APOC2, SLC25A20, LAMB3, GALNT8, HECTD3, AADACP1, KRT8P32, ANKS4B, ARSA, PCK2, EBI3, BCO1, GIPC2, CCN4, PLA2G10,
PRSS16, MTND6P3, ISX, KIF12, MAP1LC3A, RALGPS1, GPRIN2, SLC26A3, RBP2, TCN2, HAPLN3, DNAJC22, PRR5L, IGKV2D-28, HEBP1, PLS1, ERICH4, GGT5, NHERF1, MYH14, DEGS2, FYB1, CSF1R, ABCC6P1, USP43,
PLAAT2, DNASE1L3, IGHV3-19, KRT8P3, LGALS4, TCEA3, C1QTNF1, SLC6A18, GADD45G, SLC36A1, CA9, LRP5, ZC3H12A, KRT12, BDKRB2, ARSL, HLA-DMB, PLEK2, ENPP3, GJB2, SLC5A1, MTND4P20, KRT8P11, SERPINA7, ABCG2,
TICAM1, RNASE1, REEP6, ABCC3, CKMT1B, CASP1, TOX3, BAIAP2L2, EMB, GPR25, IL4I1, CMBL, VMO1, CBLC, SEMA6D, CASZ1, ZSWIM5, CDCP1, SLITRK6, PHETA2, NR1H3, IGKV1OR-2, HLA-DQA2, C1orf116, IGHV3OR15-7,
SOX17, SLC9A3P3, NTS, HSD11B2, TTC22, LRRC19, SPPL2B, NXPE1, MYO1E, SHBG, SULT1E1, RHOD, IGLV4-69, HOXB7, CHL1, PRSS22, PYY2, RCN3, SOAT2, LRRC66, PTBP1P, GGT6, BIK, BHLHE22, OR2A7,
IGKV1-16, SGMS2, SDF4, TNFRSF13B, PRKCD, GZMM, HMGCS2, IGHV3-30, TNFRSF14, KIAA1755, NAT8, HLA-DOB, FAM3B, ADORA3, AKR7L, GLI4, SLC7A9, PRPH, TRGC2, SEPHS2, FOXO4, IL15RA, DEFA8P, FAM3D, IGKV2-24,
TBC1D10C, IGHV4-39, SLC44A4, IGFBP7, CES2, KRT8P33, SLC28A1, IGHV6-1, MIR1199, LRRC32, NRARP, ACOX2, LSR, SLC22A3, NGFR, IGLV2-14, ACY3, CDHR5, IGKV1OR2-118, IGKV5-2, ITLN2, SLC5A8, CD1C, ZDHHC23, PAPSS2,
ELOVL7, SPINK1, DSP, HMCN2, ECSCR, IGKV1-17, GUCA2B, COX4I2, IGLV1-40, LILRB2, HSPA12B, NLRP7, IGKV2OR2-2, ACE2, SLC5A11, IGHG1, GPR34, IGHV1OR15-9, IGLC1, PLXNB2, MDFI, CEACAM1, KITLG, ZNF703, TLX2,
ST14, PGGHG, APOA4, PRIMA1, TMPRSS2, SLC9A3, ITPKC, ADGRG5, EPS8, PLEKHG6, CEP170B, OPLAH, SCARA5, ASS1P11, PTPRR, PNCK, FAM47E-STBD1, IGHV3-43, IGLV2-11, PLAAT4, HIP1R, GRAP2, CXCR2P1, HIC1, STAP2,
CYP3A5, GSTA7P, SDC1, NEUROG3, IGKV2-26, MOGAT3, LGALS3BP, NEURL1B, RARRES1, BEST4, GPR160, AGT, IGKV2D-18, IGHV1-18, TRPM5, NPDC1, IGLV5-37, ABCG8, AKAP1, GPR153, IGHV3OR16-8, CD300A, IGKV2-30, HLA-K, EHF,
OTOP3, APOL3, GBP3, FATE1, FAM229A, IGKV1OR2-6, SLC2A5, TMEM119, KRT8P19, PLAU, IGHV3-38, APOA1, VSIR, DPEP1, IGHV5-51, NET1, MYH15, IGLC3, CAMSAP3, CD3D, MTND6P4, OR7E115P, ADAP1, TLL1, CXCL16,
TMEM229A, IGSF3, KRT8P13, MS4A8, PDE9A, SORCS2, IGLV3-9, PIWIL4, IL7, IGKV2-40, DQX1, CPZ, BMP5, NBPF7P, RPL36A-HNRNPH2, SLC52A1, SLC6A9, GSTM4, ZBTB7B, OR7E14P, LCT, ACP2, LRRC31, NAT8B, FAM151A,
PAX5, ASAH2, FZD5, MMP2, HGD, NPR1, MUC13, HEPH, TGFA, SERPINB5, CSF1, MYO15B, SMPDL3A, SIGLEC6, SNX33, NIBAN2, AGPAT2, KRT8P24, GPR31, PDGFRB, SOCS1, PRSS2, SPINK4, TPSD1, VWA1,
VAV2, RASD2, PKLR, FUOM, SACK1B, RASL11A, P2RY10, DDR1, PRR15L, BAIAP2L1, KLHDC7B, PTGER4, GSKIP, CD8A, IGHV3-64, MFAP4, CH25H, SASH3, TRIM50, ZNF831, RAPGEF5, PDE3A, CRYBB3, CASP1P2, EGLN3,
IGLV4-3, CFTR, NAT2, TCIRG1, RASSF4, OSGIN1, TRIM15, SSH3, ANG, COL18A1, ARL14, EGFR, G6PC1, SLC52A3, CTAGE8, CILP, GIMAP4, HLA-DQB1, CLDN2, PHETA1, BIRC3, C4B_2, SIGLEC17P, CD19, NEU4,
CCL25, LIME1, RSPO3, ATP1B1, KIF16B, DOK4, NXPE4, TREH, CCRL2, PLXNB1, BMX, AOAH, SMIM5, ATP1A1, RBM47, GIMAP6, IGHV1OR16-1, GPR142, RUFY4, CRB3, ACOT12, GFRA3, REG3G, CYBRD1, CEBPD,
DOK2, TRIP10, MGAT3, CPA3, CHRDL2, HOXD9, AEBP1, LTB, COMTD1, PTGER1, TXNDC5, ANXA13, SLC9A2, CHPF, ADGRL4, NLRP6, C1QC, ORMDL3, IGHE, GSTA2, RIPK4, IFNLR1, ASB13, UGT2B17, KRT8P49,
IFNE, MGAM, LTF, STAB1, B3GNT6, UNC5C, CLDN5, APOB, MUC1, FREM1, CTSK, IGHV1OR15-1, COL16A1, C4A, SPNS2, CYB561, EBF4, SP5, KRT18P10, KRT8P48, LYZ, IL33, PGAP6, NHERF4, MOGS,
FAM110C, EHBP1L1, TMPRSS4, IGKV3-7, CHMP4B, GPD1, IGHV3-21, SMTN, SULT1A2, OTOP2, PRKG2, FEV, TMEM229B, CCL8, CDHR2, HDAC10, CFI, EDAR, TPSAB1, PDGFRA, AMDHD2, FAM167B, SCML2P1, DHRS9, HLA-DMA,
SULT1B1, ACKR3, SERPING1, MT1F, COL1A2, IGKV1-13, CLDN7, CRYBG2, CEL, GPAT3, ACP5, IGLC4, CYP2D6, SLC51A, LGALS3, CIDEB, MAOB, IGHM, PCDH1, SH3BP5L, KLK1, USH1C, INPP1, FMO4, IGHV3-62,
TPD52, NFKBIE, KRT8P22, PARP12, HDAC11, SGK2, ZNF768, SOX14, MMP12, VNN1, FOXP3, RNASE6, FOXF2, PI4K2B, GUCA2A, IGLV1-41, SYTL5, RAB20, IGHG2, IGFBP5, NBPF4, HK3, NHSL3, TSPAN11, JCHAIN,
SLC67A1, PLAT, ALDOB, PARM1, SST, IGKV2OR22-4, RETNLB, HR, FBP1, IGKV1D-39, MS4A4A, CA4, EPSTI1, CARD10, HLA-DPA1, ZMYND15, OIT3, SLC6A10P, IGHV7-34-1, ZBTB45P2, LTK, PLCH2, STYK1, SULT1C3, IGHGP,
ABCC13, CDKN2B, GATA5, SLC33A2, ACSS1, CDHR1, PRKCZ, MME, ATP2C2, FAHD2P1, TRPA1, IGKV2-29, TP53I13, CD93, SMPDL3B, KRT86, CCNO, IL10RA, VIL1, HOXA5, KRT8P8, GCHFR, CYP2C19, SLC39A5, LAMP3,
FUT3, FAM156B, MATN2, SYDE1, IGHV3-11, NR1I2, CD27, MRC1, IL18R1, SLC13A2, SHROOM3, CCL15, SLC37A1, SYT13, GZMK, RGS1, DCANP1, RNASE4, NOXO1, HLA-DRB7, GDA, IL22RA2, SIT1, CLEC9A, FTLP14,
REG3A, KRT8P45, HLA-DRB4, AOC3, CD86, RASAL3, FABP1, FUT6, PPP1R1B, IGKV2D-29, ADAM28, TRIM31, MDK, IGLV3-22, IL32, RPS6KA1, TGM2, TTC36, ASB2, CKMT1A, GIMAP8, LRIG3, KRT8P20, IGLV1-50, ADGRG4,
CNKSR1, CYP4F24P, DPAGT1, IL17RB, CREB3L3, TOR4A, WNT4, TMEM198, PERP, LYVE1, IGHV3-47, ENPP2, IGHV1-69, PROS1, ABCA4, IGHV3-23, ADAM33, PLSCR4, IL17A, LILRB5, IGKV1-9, DPT, IGLV3-25, CDX1, MST1,
PLEKHA7, SLC44A3, IGHV1-2, CXCL5, TSPAN8, ACHE, TRIL, IGHV3OR16-9, DMBT1, IGLC7, FCRL4, ACKR1, TAPBPL, EFNA1, TYROBP, C1QTNF5, CLRN3, SPDEF, RORC, MT-TP, B3GNT7, SEMA3F, TSPAN12, TSPAN1, FAM216B,
MAB21L2, CD48, KLC4, MT1E, XPNPEP2, ANKRD22, ABCD1, CCDC152, HSD17B11, CLEC10A, GGT3P, PYY, TNK1, ARHGEF37, TMC4, TMT1B, ABO, NLRC5, TCP10L3, SMAD6, HSD17B3, AIM2, NOX1, RNF43, SLC26A6,
IQSEC2, HKDC1, CHAT, IGLV5-45, KRT18P28, ENG, RNF19B, CLCN1, CD207, AZGP1, BACE2, CEACAM18, EVPL, BFSP2, SIRPG, IGKV2-28, SPOCK2, IL2RG, MS4A12, INAVA, HLA-J, CD8B, CLUH, RNPEP, CUBN,
IGKV7-3, GFI1, SLC35C1, DCST2, MXRA5, ZC3H3, TRPM2, DES, KDF1, PLD1, IGKV1-8, LMF2, RETSAT, CACFD1, FMO1, ABHD3, GRAP, IGHV3OR16-13, PAOX, LRRC75B, ANKRD9, SLC6A8, RELB, DGKQ, IGLV10-54,
CRACD, IGHV3-20, GRHL2, IGLV3-27, HTR4, LAMB1, RTEL1-TNFRSF6B, NBEAL2, TERT, MUSK, ITGA9, CDC42EP1, P2RX5, FCMR, S100A16, HTATIP2, TNFRSF6B, GAL3ST1, CD3E, LRIT2, IGHV3-42, KRT8P47, FCGBP, A4GALT, PKIB,
SIGLEC12, KLKB1, PLEKHA6, LTBP4, DACT2, SPATA2L, DYNC2I2, SLAMF1, ASS1P7, ZNF787, BCL6B, ERBB3, SULT2B1, MAFK, VDR, HOXB3, MVP, LY75, GAS6, DERL3, IGLV4-60, TRAF4, RARRES2, GRB7, ABCB1,
BEND7, GPA33, LRCOL1, FA2H, CDA, AGR3, PTGDS, DHRS11, IGKV3-15, IGKV3D-7, CLCA4, BARX2, IGHV4-28, TMEM125, IGLV1-47, IGLV6-57, FRMD1, GLOD5, MTCO1P42, WNT10A, TNFRSF11A, MST1P2, BCL2A1, MUC3A, PLPP1,
P2RX2, SMPD2, FUT2, HCG4B, SLC46A3, IGKV6D-21, ANO9, GGTLC5P, CPVL, TMEM120A, CYP3A4, KRT19, ADGRG6, HOXB9, ASPN, TINAG, EPHX2, TLR10, IGKV2D-40, C1R, FAT1, OLFML3, HLA-G, MYZAP, ZFYVE28,
AKR7A3, GJA5, HCAR3, IGKV1OR2-108, PKDCC, ZBTB7C, EPN3, RNF128, XDH, TMEM176A, CHP2, SCT, FOXS1, IGHV3-65, IGHV1-58, CBX7, PEX11G, NANOS2, TYMP, IGHV3OR16-15, MST1L, CCL2, IGKV1OR2-1, TTLL6, SMLR1,
BRINP3, IGLV3-10, HTRA3, CXCL12, SLC35D2, GRAMD2A, TSPAN33, FCAMR, TMEM238, ATG4D, TMEM204, HOXA2, JAML, ENTPD7, HLA-DPB1, HPGD, IFI27, MISP, ELL3, SLC2A7, IGKV3D-15, CASP5, ETHE1, CLDN4, IGLV7-46,
SPACA4, IGHV3-48, AQP12A, CPO, IGKV3D-11, CDH1, AGR2, AIFM3, B3GNT3, ESRRA, ACADS, CXCL10, HLA-P, FUCA1, SLC5A9, ATP10B, UGT2B15, NAT1, CLCA1, IGHV2-70, CD68, SULF1, CDX2, IRF8, SLC6A4,
SIRT6, FCN3, ATP5F1AP2, DHDH, UGT2A3, CCL11, MAPK3, LUM, IGHG4, BCAS1, CXCL1, SH2D4A, DBNDD2, IGHV7-56, SLC39A4, IGLVI-70
